microRNA set: HSPB3
Species: Homo sapiens
Database: miEAA, miRTarBase mature

microRNAs (1):
- hsa-miR-335-5p
